# GATA4 (GATA binding protein 4) (part 1 of 4)

Organism: Homo sapiens
Source: TFLink, small- and large-scale evidence

Targets (13917):
A1CF, A2M, AAAS, AACS, AADAC, AADAT, AAGAB, AAK1, AAMDC, AAMP, AANAT, AAR2, AARD, AARS1, AARS2, AARSD1, AASDH, AASDHPPT, AASS, AATF, ABAT, ABCA1, ABCA10, ABCA2, ABCA3,
ABCA4, ABCA5, ABCA6, ABCA7, ABCA8, ABCA9, ABCB1, ABCB10, ABCB4, ABCB5, ABCB6, ABCB8, ABCB9, ABCC1, ABCC10, ABCC11, ABCC12, ABCC2, ABCC3, ABCC4, ABCC5, ABCC9, ABCD1, ABCD3, ABCD4,
ABCE1, ABCF1, ABCF2, ABCF3, ABCG2, ABCG4, ABCG5, ABCG8, ABHD10, ABHD11, ABHD12, ABHD13, ABHD14A, ABHD14A-ACY1, ABHD14B, ABHD16A, ABHD17A, ABHD17B, ABHD17C, ABHD18, ABHD2, ABHD3, ABHD4, ABHD5, ABHD6,
ABHD8, ABI1, ABI2, ABI3, ABI3BP, ABITRAM, ABL1, ABL2, ABLIM1, ABLIM2, ABLIM3, ABR, ABRACL, ABRAXAS2, ABT1, ABTB1, ABTB2, ACAA1, ACAA2, ACACA, ACACB, ACAD10, ACAD11, ACAD8, ACAD9,
ACADL, ACADM, ACADS, ACADSB, ACADVL, ACAP1, ACAP2, ACAP3, ACAT1, ACBD3, ACBD4, ACBD5, ACBD6, ACBD7, ACCS, ACD, ACE, ACE2, ACER2, ACER3, ACHE, ACIN1, ACKR2, ACKR3, ACLY,
ACO1, ACO2, ACOT11, ACOT12, ACOT13, ACOT7, ACOT8, ACOT9, ACOX1, ACOX2, ACOX3, ACP1, ACP2, ACP3, ACP6, ACRBP, ACRV1, ACSF2, ACSF3, ACSL1, ACSL3, ACSL4, ACSL5, ACSL6, ACSM1,
ACSM2A, ACSM3, ACSS1, ACSS2, ACSS3, ACTA2, ACTB, ACTBL2, ACTC1, ACTG1, ACTL6A, ACTL6B, ACTL8, ACTMAP, ACTN1, ACTN2, ACTN3, ACTN4, ACTR10, ACTR1A, ACTR1B, ACTR2, ACTR3, ACTR3B, ACTR3C,
ACTR5, ACTR6, ACTR8, ACTRT3, ACVR1, ACVR1B, ACVR2A, ACVR2B, ACVRL1, ACY1, ACY3, ACYP1, ACYP2, ADA, ADA2, ADAD2, ADAM10, ADAM11, ADAM12, ADAM15, ADAM17, ADAM22, ADAM23, ADAM28, ADAM29,
ADAM32, ADAM8, ADAM9, ADAMTS1, ADAMTS10, ADAMTS12, ADAMTS17, ADAMTS18, ADAMTS19, ADAMTS3, ADAMTS6, ADAMTS9, ADAMTSL1, ADAMTSL3, ADAMTSL4, ADAMTSL5, ADAP1, ADAP2, ADAR, ADARB1, ADARB2, ADAT1, ADAT2, ADAT3, ADCK1,
ADCK2, ADCK5, ADCY1, ADCY3, ADCY4, ADCY6, ADCY7, ADCY9, ADD1, ADD3, ADGB, ADGRA2, ADGRA3, ADGRB1, ADGRB3, ADGRE3, ADGRE5, ADGRF1, ADGRF2P, ADGRF3, ADGRF4, ADGRG1, ADGRG4, ADGRG6, ADGRG7,
ADGRL1, ADGRL2, ADGRL3, ADGRL4, ADGRV1, ADH1A, ADH1B, ADH4, ADH5, ADH6, ADHFE1, ADI1, ADIPOR1, ADIPOR2, ADIRF, ADISSP, ADK, ADM, ADNP, ADO, ADORA2A, ADORA2B, ADORA3, ADPGK, ADPRH,
ADPRHL1, ADPRM, ADPRS, ADRA1D, ADRA2B, ADRB1, ADRM1, ADSL, ADSS1, ADSS2, ADTRP, AEBP2, AEN, AFAP1, AFDN, AFF1, AFF3, AFF4, AFG1L, AFG2A, AFG2B, AFG3L2, AFMID, AFP, AFTPH,
AGA, AGAP1, AGAP3, AGBL1, AGBL2, AGBL3, AGBL5, AGER, AGFG1, AGFG2, AGGF1, AGK, AGL, AGMAT, AGO1, AGO2, AGO3, AGO4, AGPAT1, AGPAT2, AGPAT3, AGPAT5, AGPS, AGR2, AGRN,
AGT, AGTPBP1, AGTR1, AGTRAP, AGXT, AHCTF1, AHCY, AHCYL1, AHCYL2, AHDC1, AHI1, AHNAK2, AHR, AHRR, AHSA1, AHSA2P, AHSG, AIDA, AIF1L, AIFM1, AIFM2, AIG1, AIM2, AIMP1, AIMP2,
AIP, AJAP1, AJM1, AJUBA, AK1, AK2, AK3, AK4, AK5, AK6, AK7, AK9, AKAIN1, AKAP1, AKAP10, AKAP11, AKAP13, AKAP17A, AKAP19, AKAP3, AKAP5, AKAP6, AKAP7, AKAP8, AKAP8L,
AKAP9, AKIP1, AKIRIN1, AKIRIN2, AKNA, AKNAD1, AKR1A1, AKR1B1, AKR1B10, AKR1B15, AKR1C1, AKR1C3, AKR1D1, AKR1E2, AKR7A2, AKR7A3, AKT1, AKT1S1, AKT2, AKT3, AKTIP, ALAD, ALAS1, ALB, ALCAM,
ALDH16A1, ALDH18A1, ALDH1A1, ALDH1A2, ALDH1A3, ALDH1B1, ALDH1L1, ALDH1L2, ALDH2, ALDH3A1, ALDH3A2, ALDH3B1, ALDH3B2, ALDH4A1, ALDH5A1, ALDH6A1, ALDH7A1, ALDH9A1, ALDOA, ALDOC, ALG1, ALG10, ALG10B, ALG11, ALG12,
ALG13, ALG14, ALG1L1P, ALG2, ALG3, ALG5, ALG6, ALG8, ALG9, ALKAL1, ALKAL2, ALKBH1, ALKBH2, ALKBH3, ALKBH4, ALKBH5, ALKBH6, ALKBH7, ALKBH8, ALMS1, ALOX12B, ALOXE3, ALPI, ALPK1, ALPK2,
ALS2, ALYREF, AMACR, AMBN, AMBP, AMBRA1, AMD1, AMDHD1, AMDHD2, AMER1, AMFR, AMH, AMHR2, AMIGO2, AMMECR1L, AMN, AMN1, AMOTL1, AMOTL2, AMPD2, AMPD3, AMPH, AMT, AMY2B, AMZ2,
ANAPC1, ANAPC10, ANAPC11, ANAPC15, ANAPC16, ANAPC2, ANAPC4, ANAPC5, ANAPC7, ANG, ANGEL1, ANGEL2, ANGPT1, ANGPT2, ANGPTL1, ANGPTL2, ANGPTL3, ANGPTL4, ANGPTL6, ANGPTL8, ANK1, ANK2, ANK3, ANKAR, ANKDD1A,
ANKDD1B, ANKEF1, ANKFN1, ANKFY1, ANKH, ANKHD1, ANKHD1-EIF4EBP3, ANKIB1, ANKLE1, ANKLE2, ANKMY1, ANKMY2, ANKRA2, ANKRD1, ANKRD10, ANKRD11, ANKRD12, ANKRD13A, ANKRD13B, ANKRD13C, ANKRD13C-DT, ANKRD13D, ANKRD16, ANKRD17, ANKRD18A,
ANKRD20A4P, ANKRD22, ANKRD23, ANKRD24, ANKRD26, ANKRD27, ANKRD28, ANKRD29, ANKRD31, ANKRD34A, ANKRD36, ANKRD36B, ANKRD36C, ANKRD37, ANKRD39, ANKRD40, ANKRD40CL, ANKRD42, ANKRD44, ANKRD46, ANKRD49, ANKRD50, ANKRD52, ANKRD54, ANKRD6,
ANKRD62, ANKRD65, ANKRD7, ANKRD9, ANKS1A, ANKS1B, ANKS3, ANKS4B, ANKS6, ANKUB1, ANKZF1, ANLN, ANO1, ANO10, ANO2, ANO4, ANO6, ANO7, ANO8, ANP32A, ANP32B, ANP32E, ANPEP, ANTKMT, ANTXR1,
ANTXR2, ANTXRL, ANXA1, ANXA10, ANXA11, ANXA13, ANXA2, ANXA2R, ANXA3, ANXA4, ANXA6, ANXA7, ANXA9, AOAH, AOC1, AOPEP, AOX1, AP1AR, AP1B1, AP1G1, AP1G2, AP1M1, AP1M2, AP1S1, AP1S2,
AP1S3, AP2A1, AP2A2, AP2B1, AP2M1, AP2S1, AP3B1, AP3B2, AP3D1, AP3M1, AP3M2, AP3S1, AP3S2, AP4B1, AP4E1, AP4M1, AP4S1, AP5B1, AP5M1, AP5S1, AP5Z1, APAF1, APBA1, APBA2, APBA3,
APBB1, APBB1IP, APBB2, APBB3, APC, APC2, APCDD1, APCDD1L, APEH, APELA, APEX1, APEX2, APH1A, APH1B, API5, APIP, APLF, APLP2, APMAP, APOA1, APOA2, APOA5, APOB, APOBEC1, APOBEC2,
APOBEC3B, APOBEC3C, APOBEC3D, APOBEC3G, APOBEC3H, APOC1, APOC2, APOC3, APOC4, APOD, APOE, APOF, APOH, APOL1, APOL2, APOL3, APOLD1, APOM, APOO, APOOL, APP, APPBP2, APPL1, APPL2, APRT,
APTX, AQP1, AQP10, AQP11, AQP2, AQP5, AQP6, AQP8, AQR, ARAF, ARAP1, ARAP2, ARAP3, ARB2A, ARC, ARCN1, AREG, AREL1, ARF1, ARF3, ARF4, ARF5, ARF6, ARFGAP1, ARFGAP2,
ARFGAP3, ARFGEF1, ARFGEF2, ARFGEF3, ARFIP1, ARFIP2, ARFRP1, ARG2, ARGFX, ARGLU1, ARHGAP1, ARHGAP10, ARHGAP11A, ARHGAP11B, ARHGAP12, ARHGAP15, ARHGAP18, ARHGAP19, ARHGAP20, ARHGAP21, ARHGAP22, ARHGAP23, ARHGAP24, ARHGAP26, ARHGAP27,
ARHGAP28, ARHGAP29, ARHGAP31, ARHGAP32, ARHGAP33, ARHGAP35, ARHGAP4, ARHGAP40, ARHGAP42, ARHGAP44, ARHGAP45, ARHGAP5, ARHGAP9, ARHGDIA, ARHGDIB, ARHGEF1, ARHGEF10, ARHGEF10L, ARHGEF11, ARHGEF12, ARHGEF15, ARHGEF16, ARHGEF17, ARHGEF18, ARHGEF19,
ARHGEF25, ARHGEF28, ARHGEF3, ARHGEF33, ARHGEF37, ARHGEF7, ARHGEF9, ARID1A, ARID1B, ARID2, ARID3A, ARID3B, ARID4A, ARID4B, ARID5A, ARID5B, ARIH1, ARIH2, ARK2N, ARL1, ARL13A, ARL13B, ARL14, ARL14EP, ARL14EPL,
ARL15, ARL16, ARL2, ARL2-SNX15, ARL2BP, ARL3, ARL4A, ARL4D, ARL5A, ARL5B, ARL6, ARL6IP1, ARL6IP4, ARL6IP5, ARL6IP6, ARL8A, ARL8B, ARLN, ARMC1, ARMC10, ARMC2, ARMC5, ARMC6, ARMC7, ARMC8,
ARMC9, ARMCX4, ARMCX5, ARMCX6, ARMH1, ARMH3, ARMH4, ARMS2, ARNT, ARNT2, ARPC1A, ARPC1B, ARPC2, ARPC3, ARPC4, ARPC4-TTLL3, ARPC5, ARPC5L, ARPIN, ARPIN-AP3S2, ARPP19, ARPP21, ARR3, ARRB1, ARRB2,
ARRDC1, ARRDC2, ARRDC3, ARRDC4, ARSA, ARSB, ARSD, ARSF, ARSG, ARSK, ART3, ART4, ART5, ARTN, ARV1, ARVCF, ARX, ASAH1, ASAP1, ASAP2, ASAP3, ASB1, ASB11, ASB13, ASB16,
ASB2, ASB3, ASB5, ASB6, ASB7, ASB8, ASB9, ASCC1, ASCC2, ASCC3, ASCL5, ASDURF, ASF1A, ASF1B, ASGR1, ASH1L, ASH2L, ASIC1, ASIC2, ASIC3, ASIC4, ASL, ASMT, ASMTL, ASNS,
ASNSD1, ASPA, ASPG, ASPH, ASPHD1, ASPHD2, ASPM, ASPSCR1, ASRGL1, ASTE1, ASTL, ASTN2, ASXL1, ASXL2, ASXL3, ATAD1, ATAD2, ATAD2B, ATAD3A, ATAD3B, ATAD5, ATAT1, ATE1, ATF1, ATF2,
ATF3, ATF4, ATF5, ATF6, ATF6B, ATF7, ATF7-NPFF, ATF7IP, ATF7IP2, ATG10, ATG101, ATG12, ATG13, ATG14, ATG16L1, ATG16L2, ATG2A, ATG2B, ATG3, ATG4A, ATG4B, ATG4C, ATG4D, ATG5, ATG7,
ATG9A, ATG9B, ATIC, ATL1, ATL2, ATL3, ATM, ATMIN, ATN1, ATOH1, ATOH8, ATOSA, ATOSB, ATOX1, ATP10B, ATP10D, ATP11A, ATP11B, ATP12A, ATP13A1, ATP13A2, ATP13A3, ATP13A4, ATP13A5, ATP1A1,
ATP1A4, ATP1B1, ATP1B2, ATP1B3, ATP23, ATP2A1, ATP2A2, ATP2A3, ATP2B1, ATP2B4, ATP2C1, ATP4A, ATP5F1A, ATP5F1B, ATP5F1C, ATP5F1D, ATP5F1E, ATP5IF1, ATP5MC1, ATP5MC2, ATP5MC3, ATP5ME, ATP5MF, ATP5MF-PTCD1, ATP5MG,
ATP5MJ, ATP5MK, ATP5PB, ATP5PD, ATP5PF, ATP5PO, ATP6AP1, ATP6AP1L, ATP6AP2, ATP6V0A1, ATP6V0A2, ATP6V0B, ATP6V0C, ATP6V0D1, ATP6V0D2, ATP6V0E1, ATP6V0E2, ATP6V1A, ATP6V1B2, ATP6V1C1, ATP6V1D, ATP6V1E1, ATP6V1E2, ATP6V1F, ATP6V1G1,
ATP6V1G2, ATP6V1G2-DDX39B, ATP6V1G3, ATP6V1H, ATP7A, ATP7B, ATP8A1, ATP8A2, ATP8B1, ATP8B2, ATP8B3, ATP8B4, ATP9A, ATP9B, ATPAF1, ATPAF2, ATPSCKMT, ATR, ATRAID, ATRIP, ATRN, ATRNL1, ATRX, ATXN1, ATXN10,
ATXN1L, ATXN2, ATXN2L, ATXN3, ATXN7, ATXN7L1, ATXN7L3, ATXN7L3B, AUH, AUNIP, AUP1, AURKA, AURKAIP1, AURKB, AURKC, AUTS2, AVEN, AVIL, AVL9, AVP, AVPI1, AVPR1A, AVPR1B, AVPR2, AXDND1,
AXIN1, AXIN2, AXL, AZGP1, AZI2, AZIN1, AZIN2, B2M, B3GALNT1, B3GALNT2, B3GALT4, B3GALT5, B3GALT6, B3GAT1, B3GAT3, B3GLCT, B3GNT2, B3GNT3, B3GNT5, B3GNT8, B4GALNT1, B4GALNT3, B4GALT1, B4GALT2, B4GALT3,
B4GALT4, B4GALT5, B4GALT6, B4GALT7, B4GAT1, B9D1, B9D2, BAALC, BABAM1, BABAM2, BACE1, BACE2, BACH1, BACH2, BAD, BAG1, BAG2, BAG3, BAG4, BAG5, BAG6, BAHCC1, BAHD1, BAIAP2, BAIAP2L1,
BAIAP3, BAK1, BAMBI, BANF1, BANF2, BANK1, BANP, BAP1, BAP18, BARD1, BARHL1, BARHL2, BARX2, BASP1, BATF, BATF2, BATF3, BAX, BAZ1A, BAZ1B, BAZ2A, BAZ2B, BBC3, BBIP1, BBLN,
BBOF1, BBOX1, BBS1, BBS10, BBS12, BBS2, BBS4, BBS5, BBS7, BBS9, BBX, BCAM, BCAN, BCAP29, BCAP31, BCAR1, BCAR3, BCAS2, BCAS3, BCAS4, BCAT1, BCAT2, BCCIP, BCDIN3D, BCKDHA,
BCKDHB, BCKDK, BCL10, BCL11A, BCL11B, BCL2, BCL2L1, BCL2L11, BCL2L12, BCL2L13, BCL2L14, BCL2L15, BCL2L2, BCL3, BCL6, BCL7A, BCL7B, BCL7C, BCL9, BCL9L, BCLAF1, BCO1, BCO2, BCOR, BCR,
BCS1L, BDH1, BDKRB1, BDKRB2, BDNF, BDP1, BEAN1, BECN1, BEND3, BEND5, BEND6, BEST1, BET1, BET1L, BEX3, BFAR, BFSP1, BFSP2, BHLHE22, BHLHE23, BHLHE40, BHLHE41, BICC1, BICD1, BICD2,
BICDL1, BICRA, BICRAL, BIK, BIN1, BIN3, BIRC2, BIRC3, BIRC5, BIRC6, BIRC7, BIVM, BIVM-ERCC5, BKGD, BLCAP, BLID, BLM, BLMH, BLOC1S1, BLOC1S2, BLOC1S3, BLOC1S4, BLOC1S5, BLOC1S5-TXNDC5, BLOC1S6,
BLTP1, BLTP2, BLTP3A, BLTP3B, BLVRA, BLVRB, BLZF1, BMAL1, BMAL2, BMERB1, BMF, BMI1, BMP1, BMP10, BMP2, BMP2K, BMP4, BMP5, BMP6, BMP7, BMP8A, BMP8B, BMPER, BMPR1A, BMPR1B,
BMPR2, BMS1, BMX, BNC2, BNIP1, BNIP2, BNIP3, BNIP3L, BNIP5, BOC, BOD1, BOD1L1, BOLA1, BOLA3, BOLL, BOP1, BORA, BORCS5, BORCS6, BORCS7, BORCS7-ASMT, BORCS8, BPGM, BPHL, BPI,
BPIFA1, BPIFB1, BPIFB2, BPIFC, BPNT1, BPNT2, BPTF, BRAF, BRAP, BRAT1, BRCA1, BRCA2, BRCC3, BRD1, BRD10, BRD2, BRD3, BRD3OS, BRD4, BRD7, BRD8, BRD9, BRDT, BRF1, BRF2,
BRI3, BRI3BP, BRICD5, BRINP2, BRINP3, BRIP1, BRIX1, BRK1, BRME1, BRMS1, BRMS1L, BROX, BRPF1, BRPF3, BRSK1, BRSK2, BRWD1, BRWD3, BSCL2, BSDC1, BSG, BSN, BSPRY, BST1, BST2,
BTAF1, BTBD1, BTBD10, BTBD18, BTBD19, BTBD2, BTBD3, BTBD6, BTBD7, BTBD8, BTBD9, BTC, BTD, BTF3, BTF3L4, BTG1, BTG2, BTG3, BTG4, BTK, BTLA, BTN2A2, BTN3A3, BTNL2, BTNL8,
BTRC, BUB1, BUB1B, BUB3, BUD13, BUD23, BUD31, BYSL, BZW1, BZW2, C10orf143, C10orf53, C10orf67, C11orf16, C11orf21, C11orf24, C11orf65, C11orf68, C11orf71, C11orf91, C11orf98, C12orf43, C12orf57, C12orf60, C12orf76,
C14orf119, C14orf132, C14orf39, C14orf93, C15orf40, C15orf61, C15orf62, C16orf46, C16orf95, C17orf100, C17orf113, C17orf58, C17orf67, C17orf75, C18orf21, C18orf32, C18orf54, C19orf12, C19orf18, C19orf25, C19orf33, C19orf38, C19orf44, C19orf47, C19orf48P,
C19orf53, C19orf67, C19orf73, C19orf81, C19orf85, C1D, C1GALT1, C1GALT1C1, C1GALT1C1L, C1orf105, C1orf116, C1orf122, C1orf141, C1orf159, C1orf162, C1orf174, C1orf185, C1orf198, C1orf21, C1orf210, C1orf216, C1orf226, C1orf232, C1orf35, C1orf50,
C1orf52, C1orf53, C1orf56, C1orf74, C1orf87, C1QBP, C1QTNF1, C1QTNF2, C1QTNF6, C1QTNF9, C1R, C1RL, C1S, C2, C20orf141, C20orf204, C20orf96, C21orf58, C21orf91, C22orf23, C22orf31, C22orf39, C22orf46P, C2CD2, C2CD2L,
C2CD3, C2CD4A, C2CD4B, C2CD4D, C2CD5, C2orf15, C2orf42, C2orf68, C2orf69, C2orf72, C2orf76, C2orf80, C2orf81, C2orf92, C3, C3orf18, C3orf36, C3orf38, C3orf49, C3orf52, C3orf62, C3orf80, C3orf86P, C4BPB, C4orf33,
C4orf36, C4orf46, C4orf51, C5, C5AR1, C5orf15, C5orf22, C5orf24, C5orf34, C5orf46, C5orf47, C5orf52, C5orf58, C5orf63, C6orf120, C6orf132, C6orf136, C6orf141, C6orf163, C6orf47, C6orf52, C6orf62, C6orf89, C7, C7orf25,
C7orf33, C7orf57, C8A, C8G, C8orf33, C8orf34, C8orf44, C8orf48, C8orf58, C8orf76, C8orf82, C9, C9orf152, C9orf40, C9orf43, C9orf72, C9orf78, C9orf85, CA1, CA10, CA11, CA12, CA13, CA14, CA2,
CA5B, CA8, CAAP1, CAB39, CAB39L, CABCOCO1, CABIN1, CABLES1, CABLES2, CABP1, CABYR, CACFD1, CACHD1, CACNA1A, CACNA1C, CACNA1D, CACNA1E, CACNA1G, CACNA1S, CACNA2D1, CACNA2D4, CACNB1, CACNB2, CACNB3, CACNB4,
CACNG2, CACNG6, CACTIN, CACUL1, CACYBP, CAD, CADM1, CADM4, CADPS, CADPS2, CAGE1, CALB1, CALB2, CALCOCO1, CALCOCO2, CALCRL, CALD1, CALHM4, CALHM5, CALHM6, CALM1, CALM2, CALM3, CALR, CALR3,
CALU, CAMK1, CAMK1G, CAMK2D, CAMK2G, CAMK2N1, CAMK2N2, CAMK4, CAMKK1, CAMKK2, CAMKMT, CAMLG, CAMSAP1, CAMSAP2, CAMSAP3, CAMTA1, CAND1, CANT1, CANX, CAP1, CAP2, CAPG, CAPN1, CAPN10, CAPN11,
CAPN12, CAPN13, CAPN14, CAPN15, CAPN2, CAPN5, CAPN7, CAPN8, CAPNS1, CAPRIN1, CAPRIN2, CAPS, CAPS2, CAPZA1, CAPZA2, CAPZB, CARD10, CARD14, CARD16, CARD19, CARD6, CARD8, CARF, CARHSP1, CARINH,
CARM1, CARMIL1, CARMIL3, CARNMT1, CARS1, CARS2, CASC3, CASD1, CASK, CASKIN2, CASP1, CASP10, CASP14, CASP2, CASP3, CASP4, CASP5, CASP6, CASP7, CASP8, CASP9, CAST, CASTOR1, CASTOR3P, CASZ1,
CAT, CATIP, CATSPERB, CATSPERD, CATSPERE, CATSPERG, CATSPERT, CAV1, CAVIN2, CAVIN3, CBFA2T2, CBFA2T3, CBFB, CBL, CBLB, CBLC, CBLIF, CBLL1, CBLN3, CBR1, CBR3, CBR4, CBX1, CBX2, CBX3,
CBX4, CBX5, CBX6, CBX7, CBX8, CBY1, CBY3, CC2D1A, CC2D1B, CC2D2A, CC2D2B, CCAR1, CCAR2, CCBE1, CCDC102A, CCDC102B, CCDC106, CCDC107, CCDC110, CCDC112, CCDC117, CCDC12, CCDC121, CCDC122, CCDC124,
CCDC125, CCDC126, CCDC127, CCDC13, CCDC134, CCDC137, CCDC138, CCDC14, CCDC141, CCDC142, CCDC146, CCDC148, CCDC149, CCDC15, CCDC150, CCDC157, CCDC158, CCDC159, CCDC163, CCDC167, CCDC169, CCDC170, CCDC171, CCDC174, CCDC175,
CCDC179, CCDC18, CCDC181, CCDC183, CCDC186, CCDC190, CCDC191, CCDC192, CCDC194, CCDC195, CCDC196, CCDC198, CCDC22, CCDC24, CCDC25, CCDC28A, CCDC28A-AS1, CCDC28B, CCDC3, CCDC30, CCDC32, CCDC34, CCDC38, CCDC39, CCDC40,
CCDC42, CCDC43, CCDC47, CCDC50, CCDC51, CCDC57, CCDC59, CCDC6, CCDC60, CCDC61, CCDC62, CCDC66, CCDC68, CCDC69, CCDC7, CCDC70, CCDC71, CCDC71L, CCDC77, CCDC78, CCDC8, CCDC80, CCDC82, CCDC83, CCDC85A,
CCDC85B, CCDC85C, CCDC86, CCDC87, CCDC88A, CCDC88B, CCDC88C, CCDC89, CCDC9, CCDC90B, CCDC91, CCDC92, CCDC93, CCDC97, CCDC9B, CCHCR1, CCK, CCKBR, CCL15-CCL14, CCL2, CCL20, CCL27, CCL4L1, CCM2, CCN1,
CCN2, CCN5, CCN6, CCNA2, CCNB1, CCNB1IP1, CCNB2, CCNB3, CCNC, CCND1, CCND2, CCND3, CCNDBP1, CCNE1, CCNE2, CCNF, CCNG1, CCNG2, CCNH, CCNI, CCNJ, CCNJL, CCNK, CCNL1, CCNL2,
CCNO, CCNP, CCNT1, CCNT2, CCNY, CCNYL1, CCP110, CCPG1, CCRL2, CCS, CCSAP, CCSER1, CCSER2, CCT2, CCT3, CCT4, CCT5, CCT6A, CCT6B, CCT7, CCT8, CCZ1B, CD101, CD109, CD14,
CD151, CD160, CD164, CD22, CD226, CD24, CD247, CD274, CD276, CD2AP, CD2BP2, CD300E, CD300LG, CD302, CD320, CD33, CD36, CD37, CD4, CD40, CD44, CD46, CD47, CD52, CD55,
CD58, CD59, CD5L, CD63, CD68, CD70, CD72, CD74, CD81, CD86, CD8A, CD9, CD99, CD99L2, CDA, CDADC1, CDAN1, CDC123, CDC14A, CDC14B, CDC16, CDC20, CDC20B, CDC23, CDC25A,
CDC25B, CDC25C, CDC26, CDC27, CDC34, CDC37, CDC37L1, CDC40, CDC42, CDC42BPA, CDC42BPB, CDC42BPG, CDC42EP1, CDC42EP2, CDC42EP3, CDC42EP4, CDC42SE1, CDC42SE2, CDC45, CDC50A, CDC5L, CDC6, CDC7, CDC73, CDCA2,
CDCA3, CDCA4, CDCA5, CDCA7, CDCA7L, CDCA8, CDCP1, CDH1, CDH10, CDH11, CDH12, CDH13, CDH17, CDH18, CDH2, CDH20, CDH24, CDH26, CDH3, CDH5, CDH8, CDH9, CDHR3, CDHR5, CDIN1,
CDIP1, CDIPT, CDK1, CDK10, CDK11A, CDK11B, CDK12, CDK13, CDK14, CDK15, CDK16, CDK17, CDK18, CDK19, CDK2, CDK20, CDK2AP2, CDK3, CDK4, CDK5, CDK5R1, CDK5R2, CDK5RAP1, CDK5RAP2, CDK5RAP3,
CDK6, CDK7, CDK8, CDK9, CDKAL1, CDKL1, CDKL2, CDKL3, CDKL4, CDKL5, CDKN1A, CDKN1B, CDKN1C, CDKN2AIP, CDKN2B, CDKN2C, CDKN2D, CDKN3, CDNF, CDON, CDPF1, CDR2, CDR2L, CDRT4, CDS1,
CDS2, CDT1, CDV3, CDYL, CDYL2, CEACAM1, CEACAM16, CEACAM18, CEACAM19, CEACAM21, CEACAM5, CEACAM7, CEBPA, CEBPB, CEBPE, CEBPG, CEBPZ, CEBPZOS, CECR2, CELA2A, CELA2B, CELA3A, CELA3B, CELF1, CELF2,
CELF3, CELF6, CELSR2, CELSR3, CEMIP, CEMIP2, CEMP1, CENATAC, CENPA, CENPB, CENPBD1P, CENPC, CENPE, CENPF, CENPH, CENPI, CENPK, CENPL, CENPM, CENPN, CENPO, CENPP, CENPQ, CENPS, CENPS-CORT,
CENPT, CENPU, CENPV, CENPVL3, CENPW, CENPX, CEP104, CEP112, CEP120, CEP126, CEP128, CEP131, CEP135, CEP15, CEP152, CEP162, CEP164, CEP170, CEP170B, CEP19, CEP192, CEP20, CEP250, CEP290, CEP295,
CEP295NL, CEP350, CEP41, CEP43, CEP44, CEP55, CEP57, CEP57L1, CEP63, CEP68, CEP70, CEP76, CEP78, CEP83, CEP85, CEP85L, CEP89, CEP95, CEPT1, CER1, CERK, CERKL, CERS1, CERS2, CERS4,
CERS5, CERS6, CERT1, CES1, CES2, CES3, CES4A, CETN2, CETN3, CFAP100, CFAP107, CFAP119, CFAP126, CFAP144, CFAP161, CFAP184, CFAP20, CFAP206, CFAP210, CFAP221, CFAP251, CFAP276, CFAP298, CFAP298-TCP10L, CFAP299,
CFAP300, CFAP36, CFAP410, CFAP418, CFAP43, CFAP44, CFAP45, CFAP46, CFAP52, CFAP53, CFAP54, CFAP57, CFAP58, CFAP61, CFAP65, CFAP68, CFAP69, CFAP70, CFAP73, CFAP74, CFAP91, CFAP95, CFAP96, CFAP97, CFAP97D1,
CFAP97D2, CFAP99, CFB, CFDP1, CFHR5, CFL1, CFL2, CFLAR, CFTR, CGAS, CGGBP1, CGN, CGRRF1, CHAC1, CHAC2, CHAF1A, CHAF1B, CHAMP1, CHCHD1, CHCHD10, CHCHD2, CHCHD3, CHCHD4, CHCHD5, CHCHD6,
CHCHD7, CHCT1, CHD1, CHD1L, CHD2, CHD3, CHD6, CHD7, CHD8, CHD9, CHDH, CHEK1, CHEK2, CHERP, CHFR, CHI3L1, CHI3L2, CHIC2, CHID1, CHIT1, CHKA, CHKB, CHKB-CPT1B, CHL1, CHLSN,
CHM, CHML, CHMP1A, CHMP1B, CHMP2A, CHMP2B, CHMP3, CHMP4A, CHMP4B, CHMP4C, CHMP5, CHMP6, CHMP7, CHN1, CHN2, CHODL, CHORDC1, CHP1, CHPF, CHPF2, CHPT1, CHRAC1, CHRD, CHRM5, CHRNA1,
CHRNA5, CHRNA7, CHRNA9, CHRNB4, CHRNE, CHST10, CHST11, CHST12, CHST13, CHST14, CHST15, CHST3, CHST7, CHST9, CHSY1, CHTF18, CHTF8, CHTOP, CHUK, CHURC1, CHURC1-FNTB, CIAO1, CIAO2A, CIAO2B, CIAO3,
CIAPIN1, CIART, CIB1, CIB2, CIB4, CIBAR1, CIC, CIDEA, CIDEC, CILK1, CILP, CIMAP1B, CIMAP1C, CIMAP2, CIMIP5, CIMIP6, CINP, CIP2A, CIPC, CIRBP, CIRSR, CISD1, CISD2, CISD3, CISH,
CIT, CITED2, CITED4, CIZ1, CKAP2, CKAP2L, CKAP5, CKB, CKLF, CKLF-CMTM1, CKS1B, CKS2, CLASP1, CLASP2, CLASRP, CLBA1, CLCA1, CLCA2, CLCC1, CLCF1, CLCN1, CLCN2, CLCN3, CLCN4, CLCN5,
CLCN6, CLCN7, CLDN1, CLDN10, CLDN11, CLDN12, CLDN14, CLDN15, CLDN16, CLDN18, CLDN19, CLDN2, CLDN20, CLDN22, CLDN23, CLDN3, CLDN4, CLDN5, CLDN6, CLDN7, CLDND1, CLDND2, CLEC12A, CLEC12B, CLEC16A,
CLEC1B, CLEC2B, CLEC2D, CLEC9A, CLHC1, CLIC1, CLIC3, CLIC4, CLIC5, CLINT1, CLIP1, CLIP2, CLIP3, CLIP4, CLK1, CLK2, CLK3, CLK4, CLMN, CLMP, CLN3, CLN5, CLN6, CLN8, CLNK,
CLNS1A, CLOCK, CLP1, CLPB, CLPP, CLPS, CLPSL2, CLPTM1, CLPTM1L, CLPX, CLRN1, CLSPN, CLSTN1, CLSTN2, CLSTN3, CLTA, CLTB, CLTC, CLTCL1, CLTRN, CLU, CLUH, CLUL1, CLVS1, CLYBL,
CMAS, CMBL, CMC1, CMC2, CMC4, CMIP, CMKLR2, CMPK1, CMPK2, CMSS1, CMTM3, CMTM4, CMTM6, CMTM7, CMTM8, CMTR1, CMTR2, CMYA5, CNBD1, CNBD2, CNBP, CNDP2, CNEP1R1, CNGA1, CNGA4,
CNIH1, CNIH2, CNIH3, CNIH4, CNKSR1, CNKSR2, CNKSR3, CNN1, CNN2, CNN3, CNNM2, CNNM3, CNNM4, CNOT1, CNOT10, CNOT11, CNOT12, CNOT2, CNOT3, CNOT4, CNOT6, CNOT6L, CNOT7, CNOT8, CNOT9,
CNP, CNPPD1, CNPY2, CNPY3, CNPY4, CNR1, CNST, CNTD1, CNTF, CNTFR, CNTLN, CNTN1, CNTN4, CNTN6, CNTNAP2, CNTRL, CNTROB, COA1, COA3, COA4, COA5, COA6, COA7, COA8, COASY,
COBL, COBLL1, COCH, COG1, COG2, COG3, COG4, COG5, COG6, COG7, COG8, COIL, COL10A1, COL11A1, COL12A1, COL13A1, COL14A1, COL15A1, COL16A1, COL17A1, COL1A1, COL1A2, COL21A1, COL22A1, COL24A1,
COL25A1, COL26A1, COL27A1, COL4A1, COL4A2, COL4A3, COL4A5, COL4A6, COL5A1, COL5A2, COL6A1, COL6A3, COL9A1, COL9A3, COLEC10, COLEC11, COLGALT2, COLQ, COMMD1, COMMD10, COMMD2, COMMD3, COMMD3-BMI1, COMMD4, COMMD5,
COMMD6, COMMD7, COMMD8, COMMD9, COMT, COMTD1, COP1, COPA, COPB1, COPB2, COPE, COPG1, COPG2, COPRS, COPS2, COPS3, COPS4, COPS5, COPS6, COPS7A, COPS7B, COPS8, COPS9, COPZ1, COQ10A,
COQ10B, COQ2, COQ3, COQ4, COQ5, COQ6, COQ7, COQ8A, COQ8B, COQ9, CORO1A, CORO1B, CORO1C, CORO2A, CORO2B, CORO6, CORO7, CORO7-PAM16, COTL1, COX10, COX11, COX14, COX15, COX16, COX17,
COX18, COX19, COX20, COX4I1, COX5A, COX5B, COX6A1, COX6B1, COX6C, COX7A2, COX7A2L, COX7C, COX8A, COXFA4, CP, CPA1, CPA2, CPA3, CPA4, CPA5, CPA6, CPAP, CPB1, CPD, CPE,
CPEB1, CPEB2, CPEB3, CPEB4, CPED1, CPHXL, CPLANE1, CPLANE2, CPLX2, CPLX3, CPLX4, CPM, CPN2, CPNE1, CPNE2, CPNE3, CPNE4, CPNE6, CPNE7, CPNE9, CPO, CPOX, CPPED1, CPQ, CPS1,
CPSF1, CPSF2, CPSF3, CPSF4, CPSF4L, CPSF6, CPSF7, CPT1A, CPT1B, CPT1C, CPT2, CPTP, CPVL, CPXM1, CPZ, CR1L, CR2, CRABP2, CRACD, CRACDL, CRACR2A, CRACR2B, CRADD, CRAMP1, CRAT,
CRB1, CRBN, CRCP, CREB1, CREB3, CREB3L1, CREB3L2, CREB3L3, CREB3L4, CREB5, CREBBP, CREBL2, CREBRF, CREBZF, CREG1, CREG2, CRELD1, CRELD2, CREM, CRHR2, CRIM1, CRIP1, CRIPAK, CRIPT, CRIPTO,
CRISP1, CRISPLD1, CRISPLD2, CRK, CRKL, CRLF3, CRLS1, CRMP1, CRNKL1, CROCC, CROT, CRPPA, CRTAM, CRTAP, CRTC1, CRTC2, CRTC3, CRX, CRY1, CRY2, CRYAB, CRYBG1, CRYBG2, CRYBG3, CRYGC,
CRYGS, CRYL1, CRYM, CRYZ, CRYZL1, CS, CSAD, CSDE1, CSE1L, CSF1, CSF1R, CSF2, CSF3, CSF3R, CSGALNACT1, CSGALNACT2, CSK, CSKMT, CSMD1, CSMD3, CSNK1A1, CSNK1D, CSNK1E, CSNK1G1, CSNK1G2,
CSNK1G3, CSNK2A1, CSNK2A2, CSNK2B, CSPG5, CSPP1, CSRNP1, CSRNP2, CSRNP3, CSRP1, CSRP2, CSRP3, CST3, CST9, CSTA, CSTB, CSTF1, CSTF2, CSTF2T, CSTF3, CSTPP1, CT62, CTBP1, CTBP2, CTBS,
CTC1, CTCF, CTDNEP1, CTDP1, CTDSP1, CTDSP2, CTDSPL, CTDSPL2, CTF1, CTH, CTHRC1, CTIF, CTLA4, CTNNA1, CTNNA2, CTNNA3, CTNNAL1, CTNNB1, CTNNBIP1, CTNNBL1, CTNND1, CTNS, CTPS1, CTR9, CTSA,
CTSB, CTSC, CTSD, CTSE, CTSF, CTSH, CTSL, CTSS, CTSV, CTTN, CTTNBP2NL, CTU1, CTU2, CUBN, CUEDC1, CUEDC2, CUL1, CUL2, CUL3, CUL4A, CUL4B, CUL5, CUL7, CUL9, CUTA,
CUTC, CUX1, CUX2, CWC15, CWC22, CWC25, CWC27, CWF19L1, CWF19L2, CWH43, CX3CL1, CXADR, CXCL1, CXCL10, CXCL12, CXCL14, CXCL16, CXCL17, CXCL2, CXCL3, CXCL8, CXCL9, CXCR6, CXorf38, CXorf58,
CXXC1, CXXC4, CXXC5, CYB561, CYB561A3, CYB561D1, CYB561D2, CYB5A, CYB5B, CYB5D1, CYB5D2, CYB5R1, CYB5R2, CYB5R3, CYB5R4, CYB5R5, CYBA, CYBB, CYBC1, CYBRD1, CYC1, CYCS, CYFIP1, CYFIP2, CYLD,
CYP11A1, CYP17A1, CYP19A1, CYP1A1, CYP1B1, CYP20A1, CYP24A1, CYP26A1, CYP26B1, CYP26C1, CYP27A1, CYP2A7, CYP2B6, CYP2C18, CYP2C8, CYP2E1, CYP2J2, CYP2R1, CYP2S1, CYP2U1, CYP2W1, CYP3A4, CYP3A43, CYP3A5, CYP3A7,
CYP46A1, CYP4F11, CYP4F2, CYP4F3, CYP4F8, CYP4V2, CYP4X1, CYP51A1, CYP7A1, CYP8B1, CYREN, CYRIB, CYSLTR2, CYSRT1, CYSTM1, CYTH1, CYTH2, CYTH3, CYTIP, CZIB, D2HGDH, DAAM1, DAAM2, DAB1, DAB2,
DAB2IP, DACT1, DACT3, DAD1, DAG1, DAGLA, DAGLB, DALRD3, DAO, DAOA, DAP, DAP3, DAPK1, DAPK2, DAPK3, DAPP1, DARS1, DARS2, DAW1, DAXX, DAZAP1, DAZAP2, DBF4, DBF4B, DBI,
DBN1, DBNDD1, DBNDD2, DBNL, DBP, DBR1, DBT, DCAF1, DCAF10, DCAF11, DCAF12, DCAF13, DCAF15, DCAF16, DCAF17, DCAF4, DCAF5, DCAF6, DCAF7, DCAF8, DCAKD, DCANP1, DCBLD1, DCBLD2, DCC,
DCD, DCHS2, DCK, DCLK3, DCLRE1A, DCLRE1B, DCLRE1C, DCN, DCP1A, DCP1B, DCP2, DCPH1, DCPS, DCSTAMP, DCTD, DCTN1, DCTN2, DCTN3, DCTN4, DCTN5, DCTN6, DCTPP1, DCUN1D2, DCUN1D3, DCUN1D4,
DCUN1D5, DCXR, DDA1, DDAH1, DDAH2, DDB1, DDB2, DDHD1, DDHD2, DDI2, DDIAS, DDIT3, DDIT4, DDOST, DDR1, DDR2, DDRGK1, DDX1, DDX10, DDX11, DDX17, DDX18, DDX19A, DDX19B, DDX20,
DDX21, DDX23, DDX24, DDX25, DDX27, DDX31, DDX39A, DDX39B, DDX3X, DDX3Y, DDX41, DDX42, DDX46, DDX47, DDX49, DDX5, DDX50, DDX51, DDX52, DDX54, DDX55, DDX56, DDX59, DDX6, DDX60,
DDX60L, DEAF1, DECR1, DECR2, DEDD, DEDD2, DEF6, DEF8, DEFA6, DEFB1, DEFB121, DEFB132, DEGS1, DEGS2, DEK, DELE1, DELEC1, DEMA1, DENND10, DENND1A, DENND1B, DENND2B, DENND2C, DENND2D, DENND3,
DENND4A, DENND4B, DENND4C, DENND5A, DENND5B, DENND6A, DENND6B, DENR, DEPDC1, DEPDC1B, DEPDC4, DEPDC5, DEPDC7, DEPP1, DEPTOR, DERA, DERL1, DERL2, DERL3, DERPC, DESI1, DESI2, DET1, DEUP1, DEXI,
DFFA, DFFB, DGAT1, DGAT2, DGCR2, DGCR6L, DGCR8, DGKA, DGKB, DGKD, DGKE, DGKG, DGKH, DGKI, DGKQ, DGKZ, DGLUCY, DGUOK, DHCR24, DHCR7, DHDDS, DHDH, DHFR, DHFR2, DHH,
DHODH, DHPS, DHRS1, DHRS11, DHRS12, DHRS13, DHRS2, DHRS3, DHRS4, DHRS4L2, DHRS7B, DHRS9, DHRSX, DHTKD1, DHX15, DHX16, DHX29, DHX30, DHX32, DHX33, DHX34, DHX35, DHX36, DHX37, DHX38,
DHX40, DHX57, DHX8, DHX9, DIABLO, DIAPH1, DIAPH2, DIAPH3, DICER1, DIDO1, DIMT1, DIO1, DIO2, DIP2A, DIP2B, DIPK1A, DIPK2A, DIPK2B, DIS3, DIS3L, DIS3L2, DISC1, DISP1, DISP2, DIXDC1,
DKC1, DKFZp434P228, DKK1, DKK2, DKK3, DKK4, DKKL1, DLAT, DLC1, DLD, DLEU1, DLEU7, DLG1, DLG2, DLG3, DLG4, DLG5, DLGAP4, DLGAP5, DLL1, DLL3, DLL4, DLST, DLX1, DLX2,
DLX3, DLX4, DLX6, DMAC1, DMAC2, DMAC2L, DMAP1, DMBT1, DMBX1, DMC1, DMD, DMGDH, DMKN, DMPK, DMRT2, DMRTC2, DMTF1, DMTN, DMWD, DMXL1, DMXL2, DNA2, DNAAF1, DNAAF10, DNAAF11,
DNAAF19, DNAAF2, DNAAF3, DNAAF4, DNAAF5, DNAAF8, DNAAF9, DNAH10, DNAH10OS, DNAH11, DNAH12, DNAH14, DNAH2, DNAH3, DNAH5, DNAH6, DNAH7, DNAH8, DNAH9, DNAI1, DNAI3, DNAI4, DNAI7, DNAJA1, DNAJA2,
DNAJA3, DNAJB1, DNAJB11, DNAJB12, DNAJB13, DNAJB14, DNAJB2, DNAJB4, DNAJB5, DNAJB6, DNAJB7, DNAJB9, DNAJC1, DNAJC10, DNAJC11, DNAJC12, DNAJC13, DNAJC14, DNAJC16, DNAJC17, DNAJC18, DNAJC19, DNAJC2, DNAJC21, DNAJC22,
DNAJC24, DNAJC25, DNAJC25-GNG10, DNAJC27, DNAJC28, DNAJC3, DNAJC30, DNAJC4, DNAJC5, DNAJC5B, DNAJC6, DNAJC7, DNAJC8, DNAJC9, DNAL1, DNAL4, DNALI1, DNASE1, DNASE1L1, DNASE2, DNASE2B, DNER, DNLZ, DNM1, DNM1L,
DNM2, DNM3, DNMBP, DNMT1, DNMT3A, DNMT3B, DNPEP, DNPH1, DNTTIP1, DNTTIP2, DOC2A, DOCK1, DOCK10, DOCK11, DOCK2, DOCK4, DOCK5, DOCK6, DOCK7, DOCK9, DOHH, DOK1, DOK4, DOK5, DOK6,
DOK7, DOLK, DOLPP1, DONSON, DOP1A, DOP1B, DORIP1, DOT1L, DPAGT1, DPCD, DPEP1, DPEP2NB, DPF2, DPF3, DPH1, DPH2, DPH3, DPH5, DPH6, DPH7, DPM1, DPM2, DPM3, DPP10, DPP3,
DPP4, DPP7, DPP8, DPP9, DPPA2, DPPA3, DPY19L1, DPY19L2, DPY19L3, DPY19L4, DPY30, DPYD, DPYS, DPYSL2, DPYSL3, DPYSL5, DQX1, DR1, DRAM1, DRAM2, DRAP1, DRC10, DRC12, DRC2, DRC3,
DRC4, DRC5, DRC8, DRC9, DRD2, DRD3, DRG1, DRG2, DROSHA, DSC2, DSCC1, DSE, DSG2, DSN1, DSP, DST, DSTN, DSTYK, DTD1, DTD2, DTHD1, DTL, DTNA, DTNB, DTNBP1,
DTWD1, DTWD2, DTX3L, DTX4, DTYMK, DUOX1, DUS1L, DUS2, DUS3L, DUS4L, DUSP1, DUSP10, DUSP11, DUSP12, DUSP14, DUSP16, DUSP18, DUSP19, DUSP2, DUSP21, DUSP22, DUSP23, DUSP28, DUSP29, DUSP3,
DUSP4, DUSP5, DUSP6, DUSP7, DUSP9, DUT, DUXB, DVL2, DVL3, DXO, DYDC1, DYDC2, DYM, DYNC1H1, DYNC1I2, DYNC1LI1, DYNC1LI2, DYNC2H1, DYNC2I1, DYNC2I2, DYNC2LI1, DYNLL1, DYNLRB1, DYNLRB2, DYNLT1,
DYNLT2, DYNLT2B, DYNLT3, DYNLT4, DYRK1A, DYRK1B, DYRK2, DYRK3, DYRK4, DYTN, DZANK1, DZIP1, DZIP1L, DZIP3, E2F1, E2F2, E2F3, E2F4, E2F5, E2F6, E2F7, E2F8, E4F1, EAF1, EAF2,
EAPP, EARS2, EBAG9, EBF2, EBF4, EBI3, EBNA1BP2, EBP, EBPL, ECD, ECE1, ECE2, ECEL1, ECH1, ECHDC1, ECHDC2, ECHDC3, ECHS1, ECI1, ECI2, ECM1, ECM2, ECPAS, ECSIT, ECT2
